Gene list: fourth ventricle
Species: Homo sapiens
Database: Harmonizome dataset TISSUES Text-mining Tissue Protein Expression Evidence Scores
Description: The fourth ventricle is one of the four connected fluid-filled cavities within the human brain. The fourth ventricle extends from the cerebral aqueduct (aqueduct of Sylvius) to the obex, and is filled with cerebrospinal fluid (CSF). The fourth ventricle has a characteristic diamond shape in cross-sections of the human brain. It is located within the pons or in the upper part of the medulla. (BRENDA Tissue and Enzyme Source Ontology, BTO_0003426)
Set type: tissue
Association: protein-tissue associations from automated text-mining of biomedical literature
Measurement: association by text-mining

Genes (559):
FOS, IAPP, TH, CCK, OLIG2, NES, HTR3A, PAX6, PNMT, OLIG3, PTF1A, PYY, RELN, DBH, NPY, TBR1, ASCL1, GFAP, SHH, GSX2, EMX2, CCKAR, TAC1, NEUROG2, NTS,
EMX1, RICTOR, BCS1L, CALB2, NOTCH1, CUX2, HES5, LEP, CALB1, RBFOX3, NPPA, PAFAH1B1, DCX, PAX2, CRH, GHRL, PRLH, DBX1, OTX1, NPAS3, KIAA1549, NF2, NPS, AQP4, TACR1,
FABP7, ISL1, LMX1A, NEUROG1, ADM, FEZF2, AVP, SKOR2, NKX2-2, GAD2, CCDC85C, MAP2, ATOH1, DLL1, EHHADH, NTN1, PPY, PWP2, POMC, SYP, CHAT, NEUROD6, CELSR1, FOXG1, SATB2,
GLP1R, SNX12, PCNA, ASPM, ZNF124, CALCA, NRBP2, GRP, PRDM12, OLIG1, NCAN, OTX2, SOX1, ATF5, TRH, DNAAF4, MARCHF7, LEPR, CCKBR, GAD1, FGF2, FLNA, CTNND2, KIAA0319, NAA25,
DCDC2, SLC1A3, LHX9, PAX3, ARFGEF2, ZIC4, CLDN22, CTNNA1, INPP5F, CEND1, PTPRZ1, LHX2, MIS12, RYK, PVALB, VEPH1, INS, CDH2, GAL, SOX2, DCC, MC4R, CEP120, ATXN3, PDE4C,
VAX1, PAX7, HCRT, STK33, STAT3, LHX5, SEMA5B, PALMD, NOTCH2NLA, CYTH4, LHX6, NOTCH2, SOX3, IQSEC1, DDX54, FEZF1, RBPJ, MECOM, CEP152, PRDM8, PSEN1, EZR, B3GALNT2, CNTN2, ZIC1,
KLF10, ZBTB20, NEUROD4, GPC4, MNX1, BBS2, MEGF11, PCNT, KIRREL2, GSX1, FARP2, PLP1, SLC22A3, SLC17A6, PRDM6, REN, CDH20, ADGRG1, IGSF8, CUX1, LRP10, SCN7A, MYO10, UCN, EFNB1,
AGRP, RFNG, MBP, MAZ, IPMK, FOXP2, CALCR, ZNF503, POU3F3, DBI, EPS15L1, DLL3, TTR, NEO1, CTNNA2, GBX2, HYDIN, NDEL1, SOX10, NPFF, MSX2, BDNF, CBS, PENK, FRS3,
CNR1, GCG, WNT7B, SMC4, ZFHX4, LBX1, ENO2, NTM, FZD10, RAPH1, SPTA1, WNT1, NGF, NPAT, HSD11B2, NCAM1, LAMB2, SLC30A7, IL1B, SST, PDE4D, DRAXIN, GLI1, GSC2, MFNG,
UNC5C, RPL37, CDK5, ESR1, SLC16A7, LSAMP, CARTPT, QKI, DPYSL3, KIF1B, MAP1B, EPHB3, PITX3, FOSB, VAC14, PDYN, MC3R, CNTN3, SOX8, TNC, KNG1, ACHE, BCAN, CYFIP1, ADCYAP1,
NKX2-1, MAP4, ELSPBP1, SOX9, FRMD7, FGFR3, TRIM33, MDGA1, ZIC5, CNTN1, KCNA3, EVX1, EPS8, DAGLB, NOG, E2F5, TLX3, TMEM216, PDE7A, TPH1, CASP3, ZWINT, PHGDH, EOMES, PACRG,
CDKN1C, PDGFRA, SRSF10, MDK, SMC2, DYNC1LI1, UNC5D, METRN, FOXP4, ADGRV1, PDE4A, CLDN9, HTR1A, CC2D1A, TLE2, TECTA, PLAT, SMARCB1, POU3F2, GHSR, UTS2B, DCLK1, EPHA5, EN1, GNRH1,
OPRM1, LRRN1, NUMB, TYRL, FGFR1, SEMA3A, MAPT, PTK7, DLX1, PLEKHF1, SSRP1, GPC6, HOXC10, IDH1, NOTCH3, EPS15, NR3C2, AXIN2, SOX11, ACE, MPP3, GJA1, ALB, SLC17A7, SEMA4C,
VLDLR, CTNNB1, DMRT3, FN1, NGFR, SCTR, ADAMTS20, BBX, TGIF2, CDH4, DLX5, YWHAE, APBB1, BANP, SMC1A, CDK5RAP2, BCL11B, PDGFD, DPYSL4, PRLHR, EPHA3, PCDH11Y, CPAP, SOX6, RPL4,
BCKDK, P2RX2, SOX21, MEA1, POLA1, TRPV1, FKTN, ISL2, DEPTOR, PCDH11X, MRI1, NOTCH4, ACTR3, SPAG6, RAMP3, FBXO17, LMO3, LBR, GLUL, FGF1, EXTL3, EPHA4, DAGLA, H3-7, LGR6,
MS4A3, ELAVL3, H3-3A, H3-3B, NEUROD1, CRPPA, PLXNB2, RPGRIP1, IFI44, OXT, UTS2, GALC, BTG2, NUDC, WNT3A, PDE7B, MSX1, OPCML, PRSS12, SDF4, ID4, GRIA1, ITGA8, LTBP4, LMX1B,
CLTB, CRBN, ZFYVE1, AGT, FOXP1, RACGAP1, RAMP2, HNF4A, KCNK3, GDF10, SLC16A1, INSM1, PCSK1N, PARD3, FAT4, CRLF1, GRM5, CRHR1, TLE3, TUBA1C, SOX13, POMT2, NR2F2, NR3C1, HIVEP2,
LRCH4, PLAGL2, RAMP1, RAC3, PTN, DDC, NELL2, CCND1, RAC1, POU4F1, LPAR4, TF, GAST, CHRNA4, HGFAC, EN2, DKK4, CDC42, MTMR2, FRZB, DFFA, UNC5A, CAMK1, CDKN3, TAF1L,
ZNF423, CDH11, HOXD3, CGA, FUT9, LRP6, HMGN2, PROM1, TLE5, NR2E1, GLB1, SULT4A1, CDH8, BMP4, QPRT, HAAO, SLC12A7, GDF7, ZFHX3, TLE4, MLN, ADRA2A, FZD3, SEMA5A, ALDH1L1,
TNFRSF19, LILRA6, ACTR2, RALB, REXO2, LINGO1, HAP1, CRMP1, TACR3, MMP15, SMC3, EPHB2, PORCN, LGR4, HDC, PLAGL1, ENPEP, ANLN, ATP2B3, SZRD1, NPPC, UCHL3, ADAMTS9, KLF15, HOXD10,
DLX6, B3GAT1, NEUROD2, ABCE1, WNT8B, LMO1, MYH10, SEMA3C, GLI3, KCNJ16, SP9, PLCD1, DKK2, STK26, MMEL1, DNTT, LFNG, NEDD9, HOXB3, SHC1, CNTF, NFIA, GJC1, NAV1, SARS1,
RTN4, DES, CARD16, ADIPOR2, SLC12A6, LDB1, LHX1, LTBP3, ALLC, GRM8, HTR1F, PLAG1, KNL1, STK38, SCGN, EGLN2, NR2F1, SIX6, HAX1, LTBP2, NDUFB11, ROBO4, LTBP1, CNTN6, HES1,
EFNB2, CDKN2D, EFNB3, MAP3K12, NFIX, SH2D5, TAF1, ADIPOR1, INPP5A
